Transcription factor: ZNF300 (zinc finger protein 300)
Species: Homo sapiens
Database: DoRothEA, low-confidence levels D and E
Confidence scale: A (highest, curated) to E (lowest, predicted from motifs or co-expression)

Confidence E, negative mode of regulation (283):
ATR, PRPF38A, ZNF789, ZNF738, METTL3, ZXDC, ZNHIT6, ZGRF1, ENOSF1, NAA25, AHI1, UTP6, UBA5, FKTN, RBM11, ATAT1, MOV10, LSM8, EEF1AKMT3, TRAIP, ORC2, SLC30A7, MYO19, CIP2A, ALG6,
GPATCH2, BUB3, ZNF600, PPIL3, RBM39, TRAF5, RAB34, CHEK2, ZNF713, EXOG, ARPC5, INTS6L, SMARCAD1, MRPL42, ZNF484, ALDH16A1, GLYCTK, GPHRB, SS18, ITGB4, CDK5RAP1, SKIC8, SLC25A14, CEP164, CATSPER2,
ZNF841, SCFD1, ERCC8, HAUS5, SLC24A1, EME1, PNKP, BTBD19, GSTCD, STAT6, AK2, LRRC49, TMEM67, MIS18A, PFAS, SRSF2, NUDT5, TRA2A, CSTF3, SPDL1, RFC3, TMTC4, ZNF700, BRCA2, MTA1,
SECISBP2, ZNF207, ZNF708, GPC2, RBMX, ZNF662, IFT56, GCA, DMTF1, CCDC57, ZNF124, TYMS, MAGOHB, PACRGL, NFATC2IP, RFC4, ZC3H8, UBXN8, CNTLN, NBPF15, TMCO6, SLTM, NOPCHAP1, CFAP91, TIGD1,
TCERG1, MCUB, SLC18B1, EXOSC9, SREK1, XRCC2, NUP85, SAAL1, MCM9, LRRK1, PRPF3, CEP83, APTX, NT5C, MRRF, DPY19L3, UVSSA, DNMT1, C5orf34, PARP11, ZNF100, MARCHF1, DMAP1, DELE1, ZNF532,
CDKN1B, ODR4, TAS2R14, ACTR5, SENP7, WDR11, ZNF518A, TMX3, CASP2, EML3, SARS2, TMEM168, HNRNPH1, NUP107, ZNF280C, ALPK1, ATF6B, HNRNPA3, MDM4, CHTF18, PCDHB15, SPIDR, ZMYM1, CCDC150, DIS3L2,
TOPBP1, ZNG1C, TBC1D32, EP400, ANAPC4, KCNAB3, TRMT13, TRDMT1, TMEM161B, EXOC1, HECTD2, VPS52, GORAB, SMC5, LRRCC1, ZNF525, MUTYH, LSM5, SUPT7L, MTBP, TELO2, INTS4, EIF2B5, SFI1, ZWILCH,
ITFG2, C1orf159, ZDHHC21, ATAD5, PARPBP, BRD9, ZNF334, SCLY, IKBKB, MMS22L, RBM26, GLMN, PAN3, RBM4B, FANCL, ZNF107, CCDC18, RBM19, PAXBP1, ZBED5, CPAP, GPR173, HNRNPA1L2, PI4K2B, VPS33B,
VPS16, KNTC1, ZNF195, PCNX2, MSTO1, IQCB1, DDX41, RBM28, PRR3, FKBP10, PHF20L1, CNPY2, ZNF883, CASP4, MCM7, PIGO, TIA1, RAD18, CNOT9, PABIR2, MED6, THUMPD2, TPRKB, DNAJC10, ZNF75A,
FUS, UNK, EML4, RPGRIP1L, WDR75, METAP1D, TTLL4, RINT1, FAS, PABPC1L, TYW5, PHF11, PNN, RTEL1-TNFRSF6B, FAM216A, HELLS, TAX1BP3, PUS7L, NELFCD, CCDC14, AUTS2, MSANTD2, ZDHHC6, TTC31, PLEKHG4,
FAAP100, FLVCR1, TMEM138, ADPGK, GDAP1, MIX23, TGFBR2, CHD1L, CHAF1B, SETD4, CERS5, EXOSC8, ZNF117, POLE2, HAUS7, CDKN1A, SLC25A13, IFT80, ADAT2, SLC38A9, ZNF26, PHC1, C4orf46, FCHSD1, CNTROB,
MBD6, SCLT1, RBM34, TMEM267, MKS1, DEPDC5, CCNL2, SPAG5

Confidence E, positive mode of regulation (3):
- CXCL8 (C-X-C motif chemokine ligand 8)
- MYC (MYC proto-oncogene, bHLH transcription factor)
- IL6 (interleukin 6)
